Organism: Danio rerio
Source: FishEnrichr library Phenotype GeneRIF
Set type: genes linked to the term through PubMed papers that mention both

Genes (13):
gli2a cxcr7 med12 rest pcdh19 vangl2 spry4 cxcr4b prickle1b hoxb4a egr2b ppp1r14aa hoxb1a

Gene list: rhombomere 4 development
